Organism: Homo sapiens
Source: miEAA, NPInter mature

microRNAs (103):
hsa-miR-10a-3p, hsa-miR-10b-3p, hsa-miR-125a-3p, hsa-miR-125b-5p, hsa-miR-1271-3p, hsa-miR-129-2-3p, hsa-miR-129-5p, hsa-miR-130a-3p, hsa-miR-130b-3p, hsa-miR-134-5p, hsa-miR-135b-5p, hsa-miR-138-2-3p, hsa-miR-143-3p, hsa-miR-145-3p, hsa-miR-154-3p, hsa-miR-181b-3p, hsa-miR-182-3p, hsa-miR-185-3p, hsa-miR-186-3p, hsa-miR-199a-5p, hsa-miR-199b-5p, hsa-miR-19b-1-5p, hsa-miR-200b-5p, hsa-miR-200c-3p, hsa-miR-212-5p,
hsa-miR-214-5p, hsa-miR-216a-3p, hsa-miR-217-5p, hsa-miR-219a-5p, hsa-miR-221-3p, hsa-miR-25-3p, hsa-miR-296-3p, hsa-miR-299-3p, hsa-miR-300, hsa-miR-301a-3p, hsa-miR-301b-3p, hsa-miR-302a-3p, hsa-miR-302b-3p, hsa-miR-302d-3p, hsa-miR-302e, hsa-miR-3118, hsa-miR-3167, hsa-miR-3184-3p, hsa-miR-323a-3p, hsa-miR-335-3p, hsa-miR-33a-3p, hsa-miR-33b-3p, hsa-miR-361-3p, hsa-miR-363-5p, hsa-miR-3666,
hsa-miR-367-3p, hsa-miR-3681-3p, hsa-miR-369-3p, hsa-miR-372-3p, hsa-miR-373-3p, hsa-miR-374a-3p, hsa-miR-374b-3p, hsa-miR-379-3p, hsa-miR-381-3p, hsa-miR-382-5p, hsa-miR-384, hsa-miR-409-5p, hsa-miR-412-3p, hsa-miR-423-5p, hsa-miR-4262, hsa-miR-429, hsa-miR-4295, hsa-miR-4306, hsa-miR-431-5p, hsa-miR-4319, hsa-miR-433-3p, hsa-miR-452-3p, hsa-miR-454-3p, hsa-miR-4644, hsa-miR-4676-3p,
hsa-miR-4770, hsa-miR-4782-5p, hsa-miR-490-3p, hsa-miR-495-3p, hsa-miR-501-3p, hsa-miR-502-5p, hsa-miR-5195-3p, hsa-miR-520a-5p, hsa-miR-520b-3p, hsa-miR-520c-3p, hsa-miR-520d-5p, hsa-miR-520e-3p, hsa-miR-532-3p, hsa-miR-539-3p, hsa-miR-543, hsa-miR-5590-3p, hsa-miR-5688, hsa-miR-582-3p, hsa-miR-6088, hsa-miR-613, hsa-miR-7-2-3p, hsa-miR-758-3p, hsa-miR-876-5p, hsa-miR-892c-3p, hsa-miR-9-5p,
hsa-miR-92a-1-5p, hsa-miR-92b-3p, hsa-miR-96-5p

microRNA set: NONHSAG050962
